Organism: Homo sapiens
Source: TFLink, small- and large-scale evidence (part 5 of 5)

Targets, continued:
PRIM2, ENTPD3, SAMD10, POMC, CPNE6, SERAC1, DNAJC25-GNG10, ANKRD10, CSTL1, SELENOS, CYP4F11, CASP7, IFITM3, SERPINA12, NBPF3, TTLL2, GPR108, SMIM28, PHPT1, ITPR2, TCEAL1, CTC1, ADSS1, CTH, CYP2C18,
PTCH2, CYP4A22, EVA1A, PRCC, POMK, NHLRC1, C6orf52, FXYD3, HDGF, IRF5, TRIAP1, VKORC1, PDE7A, CCPG1, GEMIN5, SH2D5, FXYD5, FABP4, MISFA, TMED7, DCAF13, RAD51B, SYS1, CINP, OST4,
DIAPH3, RAD18, OPRM1, SLC4A2, GHDC, IPO4, SLCO1B3, NDUFS3, MSANTD3, DYRK4, PRODH2, ARPP19, P3H1, ATF3, NRXN1, SLC35A4, ELP1, MINK1, UQCC6, SMIM36, TMEM63B, AS3MT, GABPB2, MIPOL1, SHANK1,
FOXE1, ZNF584, CEBPB, SPG11, CYSRT1, CYP24A1, SLC16A2, SCMH1, RFX7, TARS3, SH3GL2, EP300, PHF19, TOMM20, CEACAM21, SNX32, ANP32B, EXOC6, UBXN8, RAD51, SEMA6B, POMGNT2, SECTM1, PRR5L, RAB3B,
GET3, PTBP2, EZH1, PTPA, WDR82, CHLSN, MICOS10-NBL1, WBP11, A4GALT, BET1L, CCNI, RPL41, ARFGAP3, TENM2, CLTB, MYO9B, FKBPL, CPT2, UBA2, CD63, SLC25A10, ZW10, M1AP, ATAD2B, RETREG3,
PTPRF, DCUN1D3, SLC25A17, MORN1, PEX2, UCK2, ZNF580, RALY, FOXN3, CCT6A, PFN1, NACA2, EIF4B, GPR146, AADAT, PRKAR1A, CFAP97, LINS1, WDR12, CENPE, FBXO33, RASAL2, PTK2, PYCR2, PCDHA8,
SEC31B, PRNP, FBXL18, TBC1D19, ESPL1, GRHL1, ASPH, TMEM202, TAPBPL, CCDC86, KIF5C, HNF4G, ABCA13, EFL1, SLC22A5, TRAF5, POLR2D, SUV39H1, ITPKA, PTPRS, OCIAD1, TSPAN5, HLX, RCBTB1, NFKBIA,
ZNF550, RAB15, ENSA, KCNC4, CTNNBL1, SPIRE1, FAM156A, VANGL1, UBN2, ID4, IQCK, PYGL, GM2A, PDLIM1, ABCC12, DYNLT1, ZNF263, MAF1, MRPL23, ZDHHC11, CCT6B, ZNF417, CAV3, NAA60, GDA,
TNRC6C, MEF2B, ZBTB6, CARHSP1, ZFHX3, NUDT6, C1orf232, ATP11B, DNAH17, VAMP2, CEP250, C6orf132, WDFY4, EPX, AKT1, IMPG1, PGBD4, MUCL1, GMEB2, STT3A, DNAH12, CCDC59, REPS1, HMCES, RAB11FIP2,
LRRC66, HAMP, MN1, APOBEC3F, NDST2, KRT23, PLAC8, CLDN1, MROH2B, PAFAH1B3, TMEM135, UBXN10, MPL, PLEKHG4B, SELENOO, SLC19A4P, MT2A, MUC21, MCEE, COL22A1, RSBN1, KLHL32, SLC38A5, GPLD1, RAPH1,
KIAA0753, FAM124B, FBXW10, TNFRSF10B, HMCN2, FGF3, NELFCD, L3HYPDH, ARGLU1, PDP1, ITGA10, VPS8, BCLAF1, HENMT1, SAR1B, CD46, UNK, MATK, TMEM256, NT5DC2, PPM1M, RUSC1, ADGRV1, VSIG10, ELF1,
TRIM3, SLC25A40, UQCR11, DGCR2, BCL2A1, MIR9-1HG, CHST14, TTPAL, AK5, FOLR1, TPRKB, MTRFR, RNF123, MTARC1, IGLC7, C1orf50, C3, EFR3A, PRRC2C, ZFP64, ZKSCAN1, SNX24, WTIP, C5orf67, SIGLEC15,
TOMM34, OSR1, CPT1B, USP22, ZSCAN20, RBM6, DCP1A, CLDN10, CBR1, CHAF1A, SLC38A6, NUDT4, FOXM1, ZNF611, POLR2E, CIAO1, DEGS2, TBC1D14, PCDH18, CHRM1, PRSS21, CA13, DIO1, LRRC19, FAM161A,
MRPS17, SLC25A35, SLC66A2, COTL1, DYNLT2, NR2F1, MAP4K4, DENND5B, LXN, MAPK1, ZNF704, ANKRD24, ZNF473, NOX3, GPATCH4, C12orf57, GPR161, SSTR3, DMKN, ABCB9, ZNF396, VPS54, VIPR2, DCTN5, LAMP1,
YY1, IL23A, ZNF628, VDAC1, PLEKHA1, ACSM2B, ITGB1BP2, MAGED1, IFT70B, SRPRB, PPP1R18, VSIG1, GLT1D1, SCFD1, SEC14L2, INPP5K, SUCLG1, TRIB2, ATP13A2, USP25, PTGES3L, BIRC2, CLEC7A, PIP4K2B, NOSTRIN,
ZNF571, KBTBD3, TRAF3, AGPAT1, PHLDA3, SUPT5H, APAF1, NEMP2, CSNK2A2, TFRC, CRB2, NCAPD2, STT3B, TMEM120B, CSNK1G1, CCDC112, ACTR2, DRC5, OSGEP, TP53BP1, INKA1, SH2D6, FKBP10, GXYLT1, GTF2I,
APOO, CALR3, VCPKMT, PDCD4, SCYGR10, PRRT1B, SELENOK, PGM1, GRK5, EMC10, SPC25, FGF23, TMEM106B, BTK, IGBP1, CABLES1, CCDC80, NKPD1, XYLB, SLC61A1, MTERF2, RPL6, SP7, YIPF6, MICB,
KLHL36, MCUR1, DDX28, IGFL4, PRKRA, DDX46, USP3, HEY1, UBQLN2, STEAP2, G3BP2, ZNF536, ASNSD1, FMNL1, FOXL2NB, CSF1, HNRNPAB, FBXO15, TMEM25, SP9, CDK18, KRT7, CDC25B, NPEPL1, ECI1,
FAIM, FAM13A, TRMO, ARFIP1, C6, SLIT3, RMDN1, ENDOV, RBFA, RBM48, GOLGA8B, SCNN1G, DCLRE1B, EOGT, GRINA, KCNJ6, COL5A1, MED21, INCENP, SMPDL3B, TMEM86A, CAND1, LRCH4, ACE, NIPBL,
SS18, ADAM9, DAGLB, SCG5, SENP7, SLAMF9, MAP3K11, PPL, SPNS1, MATR3, ERV3-1, TDRD9, NRGN, EMC6, ZMAT1, PFAS, IK, ERVMER34-1, TMEM273, SLC4A10, GANAB, ARHGEF12, CIMAP1D, FXR1, ZNF544,
TAF6, BRIP1, CENPA, ARMC9, FMR1, TMEM87B, CEP120, GPD1L, RAB42, RBM26, SUN1, PRDX5, INPP5D, S100P, DOCK6, NEU1, ABHD18, EHF, MTSS2, PMM1, C8orf33, CTSB, HCFC1R1, SLC39A3, MPG,
CXCR2, TRPA1, URGCP-MRPS24, PKDCC, PNLIPRP1, LRRC61, CARD14, PCDHGB5, TNFAIP8, XKR6, HABP2, FAM216A, BAHD1, FA2H, MAST1, TBCD, NF2, CCNP, WNT9B, BRINP2, HTATIP2, ZNF675, AGBL5, TST, YBX1,
GFAP, PI4K2A, KATNA1, CDKL2, HCST, CACNA1E, ALKBH7, HYI, CLMB, ZNF395, RPL13A, FKBP4, UBN1, FANCL, SGCZ, STK33, RBPJL, CHMP2B, ELOVL5, LIPT2, TMEM270, FAM163B, ERAP2, GPHN, CHCHD4,
CDHR2, MPHOSPH10, BCL7B, TOMM40, UQCC1, PSMC2, HNRNPA2B1, CCDC175, ZNF664, MYT1L, MAPK10, INTS13, AP4E1, CCNJL, PIERCE1, CLDN22, AGT, RPS11, PGAP1, GHITM, DHRS1, WDR46, RPS13, EBAG9, HSDL2,
HERC4, C17orf107, WIF1, IPPK, ORM1, S100A4, ZNG1F, GTPBP1, RNF5, CLTC, ASB1, SERPINB6, ACP1, SDF4, TIMM21, FKTN, ZNF234, ODAD4, TMEM176B, TRIM26, BSN, UPF3A, MYO1A, FBXO7, ZNF576,
GPSM1, DNM1, ZFP41, HSPA4L, MRPS16, SLURP1, ST14, KCNIP3, ZNF778, LDLRAD1, WDR77, SLC35E1, FGA, ADCY4, SLC25A37, CAPN9, LZIC, CATSPERB, ACP5, ZNF527, AAK1, NSMCE4A, ACP2, LRP1, SEC22C,
RIBC2, ZNF564, SLC25A48, OAT, SYNCRIP, FUS, KRT39, PGK2, SLC20A2, CFAP20, UBE2E1, TCF19, SLCO4A1, LGALS2, PMPCB, RPL39, A2ML1, RNF186, FARP2, MYH15, DPP8, TTC39C, SNRPD1, IL23R, DPYSL4,
C1orf52, OR7G3, NDUFAF8, SMARCC1, MTRF1, SHC4, PKP2, HPGDS, TMEM43, PDE3A, LSM11, NDUFV1, DCAF4, MUC12, DIAPH2, NR2F2, GPX3, CPS1, TYMP, IRF7, BUD31, CCDC126, BPIFB2, CFI, RTL8B,
TRABD2B, AKR1B1, CCNH, SCAF11, OSCP1, HSPA4, NCR2, TBX2, CLPX, SCP2, ACOX3, STRAP, ZFYVE19, MTF2, GABARAP, GXYLT2, NTRK2, BRD1, CDC20, AGO3, RO60, S1PR4, ETV4, HES6, NAF1,
RNASE11, SCARB1, SERPING1, DSTYK, POLR1B, VPS72, SPPL2B, MTMR9, RCBTB2, SUV39H2, CARINH, MTHFD1L, MPND, EEF2K, CC2D2B, CD58, CIMAP1C, GPR135, MARF1, USP7, GALK1, ACOT6, SPAAR, CGREF1, CCDC12,
PSME3IP1, ARHGAP8, PM20D1, ZNF282, YY1AP1, TBC1D1, OXR1, USH2A, PIR, BRI3BP, GSE1, SERBP1, TSPAN8, SLC13A3, HP, DCAF11, ECSIT, ZFP30, HDGFL2, TFCP2, CRCP, WDR54, COPA, CENPN, CTSG,
KIF17, PTEN, PISD, LRFN3, CDH26, KRT5, FAM222B, ZC3H4, DDB2, C6orf136, IFT172, PCDH7, RAB27A, EEF2, BTBD16, EPHA6, MTMR11, SAMD5, BAX, PPP3CC, BOP1, PIGA, STAT3, DCLK2, ABCC6,
EIF2S1, EMC1, MED4, SMUG1, CTXND1, CAPZA1, LCN15, MXRA7, PCLAF, CPNE5, RNASEK, PLEK, RTN4RL2, CD55, ADH1A, DHFR2, PLEKHG1, VAMP5, USP8, SULT2B1, DCUN1D5, ITGA5, NDC80, RHPN2, RPP21,
UQCC3, TRIM25, PIGK, RIMS1, SPC24, ENDOU, SUSD1, CDK20, ACVR2B, SEPTIN11, FRMD8, ARPIN-AP3S2, CNTNAP4, OAZ3, ARL16, FBXL6, CCDC117, GIPC2, PANK1, ZSWIM9, FAM177A1, SLC12A2, PCDH20, CCR1, ALKBH8,
SEPTIN8, MGMT, OCA2, WDR91, RASAL3, PGP, PPDPF, BDP1, ANXA5, CYTH4, DIRC1, PIERCE2, TAFA5, SLC52A2, VBP1, HNRNPDL, CCDC34, WDR41, SLC52A3, LOC730098, SETD1B, NMRK1, APOBEC3G, TENM3, ZNF443,
GPR4, PIP5K1C, EPHA4, FGF2, PHYKPL, RNF181, OPN1LW, APBB1IP, SIRT6, RNF126, SLC22A11, RBM34, KLHL21, PAPSS2, IRF2BP2, CARD16, HCK, CARMIL3, ZNF211, MIA-RAB4B, DYM, LBP, CFB, ZNF780A, TCEAL8,
CRIM1, MB, CHRNA6, PHF8, TSLIG3B, GEN1, REC8, BEND7, GRP, MOB3C, DOHH, ABCB4, ZBTB8A, PIH1D2, SNX20, ZNF383, XKR9, UBAP1, HRH1, GALT, MYG1, RPTN, CNR1, APOC2, ZNF785,
GP9, COG6, PXDC1, SHC2, NUP214, TMEM250, ABCB8, UCHL3, FAM227B, SWAP70, XRCC3, DTHD1, ITGA6, BRCA1, CTDSPL2, DPM3, NAPB, NAPEPLD, TRIO, FAM81A, TXNL4B, SLC38A9, CFAP20DC, FUNDC2, ZNF558,
ABCD1, CLIP4, RBM25, DPP6, CDCP1, SPAG17, CIAO2A, FAM180A, CENPL, NHEJ1, ARSJ, PPP1R12A, TM4SF20, CYB5D1, PIGU, ITGA4, MRTFA, TBC1D20, KRT10, TOX3, PCYOX1, TLDC2, CD302, MAP3K2, RAPGEF1,
PPP5C, SLC6A9, PRIMA1, AGO1, MPDZ, RBM28, TUBGCP4, DCTN4, DUSP16, TACSTD2, HIBADH, TIMM44, DRC2, PIGT, C9orf85, RCL1, ABCA9, ZCCHC10, MND1, ZFAND3, IFT81, ARHGEF40, IL12A, SRP72, ARF4,
AFG1L, TMEM208, SLC25A11, GABARAPL2, SRPK1, SPINT4, ACTN2, LGI4, SIKE1, SSH3, CRIPTO, LSM2, ESAM, BRINP3, NAIF1, ADAMTS13, RIOX1, ISOC1, NEDD1, SOCS4, TUBD1, IKBIP, CCNB1, RPS16, C11orf71,
MRAS, SPR, SPINT2, ZMYND8, ABHD12, WDR5B, PTMS, ARID3A, RNF24, CDKN2A, MRPL41, OLA1, TMEM132B, LMNB2, C1orf210, ELF5, BTNL8, MARCHF9, RNF125, LMTK1, DEFB136, MYO19, CENPX, CLIC1, EXOSC10,
AP1G1, ARMCX5, PLEKHG3, TPO, OR1L4, DHX58, ASCC1, RHBDL3, SYNPR, UBE3C, LYRM1, ENGASE, MYLIP, MFN2, FLYWCH2, PKDREJ, CLCNKB, TXLNA, SPMIP4, OSBPL9, WDR44, CFAP69, RNF168, LTBP1, SLC40A1,
IRF2BP1, ANKRD29, TNK2, ANGEL2, BPIFB4, PSG4, SLC6A17, DGKA, TNFSF12, GATD3, TIFAB, TNFRSF8, FAM114A1, CPSF6, SLC2A6, AFG2A, C11orf24, CHM, ATP6V0C, DUSP28, CKS2, MAP4K1, ATRAID, TRIM39, ZNF740,
BDH1, RAP1A, STARD3, TOR1A, ALAS1, PPARG, ATP6V1C2, KLHL24, SIRPA, CAD, JCAD, C16orf78, FZD4, SCNN1A, RALGPS2, ZSCAN5A, ABCC2, ALG10B, TNFAIP1, SAP30, DNMT3L, SH2D4A, PTGS1, LINGO1, TARBP1,
CGB1, AHRR, UQCRC2, CCDC15, KCNE3, APOE, THAP7, MATN2, PADI2, REM2, CSRNP3, GEMIN4, USP43, ABCE1, HSPA9, CIZ1, ZEB1, BEGAIN, FAAH2, EIF2B5, ZFAND1, NLRC4, DCTD, LYPD2, LEMD3,
ISL2, ZYX, TTC16, ADRA2B, ZCCHC4, PKNOX1, E2F6, PET117, ZNF350, NYNRIN, TSPAN15, CEND1, TRAJ52, GPN1, FAM76A, MBL2, SPATS1, RPAIN, ALDOB, ABCC1, SNX15, TM2D3, SCO1, MLH3, TREML1,
PIGBOS1, OGDHL, LOC112694756, MYOM1, C9orf57, TTR, CTTNBP2NL, MCPH1, ENY2, PITPNM3, RGS3, TIMM10, NUP42, SMIM20, SAP130, COX14, WARS1, MEX3A, IL17A, SLC10A1, MEGF6, SCGN, C3orf85, MNS1, AIMP2,
ECM1, RBCK1, DAB1, LZTS2, NLGN2, TMEM248, CYTH2, MRGBP, AKAP8L, PAAT, MOV10L1, POU2F2, ELN, IPO5, MISP3, GCHFR, GRB14, TPM4, SERTAD3, BUD23, CCNA2, PEX19, ASL, TNIP2, GNAI2,
ARHGAP42, CNR2, MTNAP1, SLC66A3, BRWD1, ATXN7L3B, POLR1F, CXCL13, PPIE, ABLIM3, HSF5, ARMC3, TSC1, ERH, STX18, TCF4, CLXN, TRAF3IP3, MLIP, ASRGL1, MYBL1, ZSCAN10, SCFD2, CENPP, RYK,
NNT, SPATA45, UBXN1, SPAG8, CD59, ACSL3, PLD3, CPLX2, C1orf198, TXNRD1, SETBP1, GPM6A, PLD1, TMEM234, ZNF446, LGALS16, HPGD, CNTFR, LARS1, RGS13, H1-2, RTBDN, UBP1, NRP1, SEC24C,
SLC8A1, FBXO46, VPS26C, DUSP9, LONRF1, COPS8, SHISAL2A, C5orf47, TNXB, TMEM121, SYT17, MRPL47, LYSMD2, FAM110C, PDHB, SMAD7, SPAG7, OTUD7A, LRFN2, NUP37, TMEM8B, SEMA3C, NAGLU, ZNF792, EIF2D,
RTKN2, ZNF177, RAB11FIP3, IGSF9, DNA2, NUCB2, ZNF846, PSMA2, SLC25A4, CPE, IL20RB, PABIR3, LINC03042, EXOC5, GCDH, STK32A, IHO1, TRAPPC14, SUPV3L1, SLC47A2, DPYSL2, NPDC1, ALOXE3, GPR20, CHMP4C,
BRMS1, SIGLEC6, FBXL14, MYT1, RYR3, NMI, FKBP7, MS4A18, RARRES2, KCNG1, TCEANC, ARRDC4, FERMT1, CIB3, PFN3, RAB23, PTDSS2, UBE2D2, AKR7L, ZBED11, UNC5CL, KIAA0930, OAF, CRYL1, QSOX2,
GNA15, H1-0, NFKBIB, CLPTM1L, LAMTOR3, CITED1, CAMTA1, C19orf12, KHDC4, FMO5, KAT6A, HEPH, ACTG1, TTC39B, OXSM, DNAJA1, DOCK11, LURAP1L, E2F1, MRPL54, CACNA2D4, JAK2, UPB1, ZNF180, LDHB,
LYZL1, STK17A, ARC, SMIM15, SPSB4, FAM107B, TOR1AIP1, A2M, CCNG1, LRRC42, ACBD5, RNGTT, SLC25A32, COPZ1, KAT6B, EPS8L3, CDK14, FYCO1, RSPO1, MOGAT3, NUDCD2, ADAMTS7, SERPINB1, NIPA1, SERPINB8,
EP400P1, ZFP92, PIM2, LUC7L2, PRTFDC1, ARID2, A3GALT2, MEA1, CFLAR, SOX1, E2F3, CHD5, CCDC138, ASPDH, ANKRD12, CFAP96, TRIM52, EIF3H, DMC1, PFKFB2, TAC4, COL4A5, ZNF563, MBTD1, ATP5F1EP2,
ZCCHC17, KIF15, ACTR5, RNF32, ELOF1, DDAH2, OGT, SLCO4C1, ADORA2A, HMSD, IDH3A, DYRK2, PDCD2L, TAF10, UBXN6, PYCR1, LAG3, ATXN3, CPSF4, SRFBP1, NKIRAS2, TEX9, BRAF, FBXO30, PSMC1,
ZNF774, MFSD2A, USP35, DNAJB14, TMEM72, FKBP6, GLI3, DLK1, FGL1, NINJ2, CHD1, PRPS1, PIGC, TRMT13, CTNS, BTRC, ELAPOR1, SLC35E4, TMEM255A, POM121C, RAB17, AK7, DTD1, TRIM62, DTNA,
PKN2, TMEM105, YIPF4, CXorf58, ZXDC, BRMS1L, ILK, RAB21, PDX1, EVL, PRRG2, FAM178B, PLOD2, TTC34, IGDCC4, SLC25A28, EPHX2, POT1, ZNF652, NUSAP1, ARHGAP11B, BNIP2, RPL39L, ZNF860, TMEM59,
ISG20L2, RAD51AP2, ASAH2, CTSK, F2R, SGMS1, TRIM5, IQCE, CYB561D1, SNX31, ASAP3, GCK, UBE2B, FBN3, VTI1A, MRC2, MCUB, P2RX7, ZNF91, NDUFS5, YKT6, LYPLAL1, FUBP3, POU2F1, NDUFA8,
MCM3AP, USO1, TMEFF1, MARVELD1, ZAR1L, TMEM92, FKBP5, SULT1B1, PKHD1L1, ANGEL1, SPAM1, GPAM, C11orf91, TOGARAM2, SLC22A8, NSRP1, RXYLT1, SRSF2, APOA5, LEFTY1, CHADL, CREG1, SPPL3, TCF25, CISD1,
CARD8, ATF6B, EI24, CCM2L, RCC2, CA5A, CRLF3, LYSMD1, DEPDC5, TRIM7, CES5A, FABP6, TSG101, LRTM2, SLC16A14, HSD3B2, HOXB4, NUP58, DGUOK, VGLL3, KLHL29, ZIC4, ZFP69B, COMMD2, CALCOCO2,
ZFPM1, SLC25A38, MPZ, ITGB7, IDE, ARPC1B, TAGLN2, KREMEN1, H2BC12, CFAP119, DAP, MMRN2, UBE2L5, LRIG2, MYCBPAP, COL20A1, DMAC2L, TM4SF19, KBTBD2, CCNYL1, RRP15, TRUB2, AKR1C3, NGFR, MTMR10,
RIC1, CCDC134, KIAA1614, PPEF2, NR0B2, FMOD, SH2B1, TMEM184C, ZNF207, SNCAIP, ZNF407, ZNF596, BCAR3, ZNF713, MED6, C2CD4A, ZBTB25, PPP2R2B, PALD1, GGN, PXK, HOMER3, TMEM39B, MCRIP1, RADX,
MEX3C, TLR1, IRAK1BP1, EIF5B, DLX1, HSF2BP, ACSS2, ARPC1A, ANAPC13, AADACL2, PLEKHG5, CELA1, CDA, TDP1, NYX, PFKM, STARD4, AACS, SCAMP3, ACTN3, CYP2E1, HAO1, AMOT, MPDU1, MOCS2,
CTTN, TMEM47, AUNIP, SGSH, EEIG1, CPSF2, EYA3, ZNF292, GALNT9, RECQL4, MAT2A, C1orf226, ZFP36L2, DNAH10, CNOT9, ZNF212, TUBB4A, CCM2, CAMKV, SLC39A13, ZNF816, SAC3D1, CCDC88B, CTNNA1, MRPL4,
SLC38A1, VASN, NDUFB4, SLC4A9, SLC35D1, THUMPD1, BLOC1S5, DACT1, ANKRD27, TSEN54, ERCC5, AFG3L2, AP1M1, DPH7, CDC16, DDA1, USP36, POU2AF1, CEP131, RNASE6, ARMC7, RASGRF1, HSD17B6, C18orf21, SETD4,
AFAP1L1, PLAC1, TMEM150C, ZNF724, BBOX1, CNOT10, PPIC, ARHGAP40, LITAF, TSPAN6, GLI2, GTPBP2, ACSS1, TAX1BP1, HCCS, NEDD4L, WBP1, MARCHF3, NEU4, FOXA3, C1QTNF3, POLD4, PTP4A3, MYL9, OSBPL2,
CNN2, SIRAL2, SMURF2, TIMM29, SHMT1, ZFAND2A, C4orf36, RXFP4, POLR2M, CXXC5, CHD9, PRKAR2A, NME3, COL14A1, LAPTM5, TNFRSF19, ADH1C, CPQ, IQSEC1, MEIS1, USP31, ANTXR2, HDAC8, KCNJ16, GIMAP8,
NCKAP5L, ZNF233, CCDC28A, AMHR2, LYRM4, DHX8, GMFG, HRG, ARHGAP19, GPRASP1, VPS4A, ACSL5, TRIM6-TRIM34, ETFRF1, GPRC5C, ATP12A, MDGA1, CTNND2, TAPBP, TEX38, PGM2L1, FAABTP, FMC1, ZNF45, GLCCI1,
TBP, NEK5, STX17, PID1, VEZF1, CDIPT, E2F5, FMNL3, PPP2CB, PPID, POU5F1B, EXOC4, MAP3K8, UEVLD, DRAP1, ZNF318, GTSE1, NEK9, RUNX1, MFHAS1, CHRNE, SULT1E1, ATG2A, MASP2, CDKN2D,
TBL3, RESP18, CKAP2L, KDM6A, TMEM184B, HDHD3, EIF5A2, FRMD1, CA12, HSPH1, PDXK, HOXC10, SORBS3, MCAT, THOC7, CEP43, LGALS12, PRDM16, SMIM11B, ATP6V0A4, SALL1, SLC1A2, CASD1, CRY1, SKIDA1,
CBX7, DDX39B, CLIC4, RHEX, CDPF1, ANTXRL, ANKUB1, NDUFB6, DUSP15, GOLGA2, HTRA3, ANKS1A, ACOT4, TRAPPC12, TBX20, CXCL16, ERVFRD-1, EEF1E1-BLOC1S5, CD44, SECISBP2, CDC45, EGFR, BCAS2, TIGD3, RESF1,
CTSC, TFB2M, MAOB, TRPC6, MRPL45, VDAC2, TATDN2, SLC25A5, LAMA1, MKNK2, VIT, MSH6, HSPB6, BANP, ACSF3, CBX6, DPPA3, NTN1, MRPL57, MGLL, PIAS3, TMED5, LSM12, APC, NDUFB3,
COPG1, CENPC, CTCF, MUCL3, PI3, METTL26, POLR2B, NLN, AFDN, ZNF22, TLE4, CYP4F22, CISH, HUS1, ATP2C2, RREB1, MAPK8, SAMD4A, CXCL2, GATD1, RBBP9, HEMK1, OR5H2, SBNO1, NARS2,
ANK2, CLASP1, PHF13, SMARCA4, ZNF791, HEXA, GMPR, GZMM, SAFB, SLC26A11, BMAL1, KHDC1, AMIGO2, ALDH9A1, SEC61A2, DONSON, GGT1, ADSL, NPTX2, SCRIB, ALOX5AP, ARHGEF11, CFAP74, LGALSL, PLXDC1,
POGLUT2, SEC22A, ZBTB18, RBMX2, IL2, GPR137C, TRIM68, ZNF830, PATJ, MAD1L1, TEX19, NDUFB10, ANKRA2, KCNK13, SCNN1B, MYO3A, TWF1, PRDM11, CEACAM7, HAS3, ASB7, EXOSC5, P2RY6, KIAA0319, RASSF3,
UBA1, AMBRA1, UBA5, SPATA4, ARSK, DSG2, AFG2B, MTDH, FFAR2, PLAG1, TRAF1, NPAS2, FNDC5, UGP2, WEE1, C1QTNF12, ACLY, KDM4C, RCN2, SGK1, SULT6B1, VAC14, COL13A1, ALDOA, LDB1,
HEMK2, PKLR, MUC17, RAB2B, INO80D, GALNT12, ACSM5, PPP2R2C, DOCK9, TAOK3, SPIRE2, FAAP20, TANK, CAPS2, FLOT1, TMEM245, VKORC1L1, WDR64, RYR2, TMCO1, PUS3, GLUL, TCIM, SOWAHB, PLAAT4,
RPL4, CHRM5, ANAPC16, JDP2, NFIX, CCNB3, ST3GAL6, KLF4, SMARCA1, ZNF653, SLC34A3, CLDN2, IRF8, CEBPA, MED26, ATF2, XIRP2, SYCE3, CYSLTR2, VPS13C, PCDH8, STRIP2, MTRNR2L7, PSMD7, MSTO1,
TBC1D17, PPP1R9B, IFT46, GRPEL1, LETMD1, LRFN4, AP2S1, ZNF19, ZBTB26, FRMD7, GMPS, MFSD1, B3GNT7, STYX, AASS, DDIT4, PRPF38A, ABCC3, SLC17A2, DRC11L, CEBPG, PYCR3, CCDC92, CSAD, PGAM5,
CNOT2, ABHD3, DOCK4, NDC1, EYA2, FAF2, ZNF484, CCAR1, POLR2J3, CEP295, ID3, PICALM, MMP17, GPR142, ACTR3, RIMS3, SCRN2, NBEAL2, ATP8B4, USP46, BBS7, RAPGEF6, SIX1, TMEM203, CDKN1A,
LDHD, MPPED2, ITM2C, UTP4, LRWD1, THAP1, IDH3B, SNRPA, ZNF518A, PLPP6, SYN2, LAMTOR1, ZNF354B, ZNF138, NRSN2, UACA, ZNF333, COX6A2, COL8A1, PGAP4, ENTPD4, PNISR, DNAJC7, NOTCH4, TADA2B,
DHRS11, DECR2, SACM1L, C10orf90, USP9X, TM2D2, LMX1A, LMX1B, CRACDL, QSOX1, SPRED3, OR2D2, RHBG, GHRHR, NEURL3, S100A14, HNRNPA0, MTSS1, SP5, TMEM18, ADCY8, CD70, KRT86, ZNF516, RNF103,
SRGAP2C, PRR12, BATF, ALKBH6, CETN2, ALDH3B1, ARHGAP29, BPIFB1, AK1, GTPBP10, ACSM1, LRRK2, MSX1, GFI1B, MCM7, SERPIND1, FGF17, CDK13, PNMA2, TMF1, TNIK, TLK2, ABT1, MAPKAP1, EIF2AK2,
SCN2B, ASPSCR1, LGI3, SCRT1, PCBP3, TPD52L1, HIP1, MANEA, CMC2, MBD4, PWP1, SERPINE1, LIN7C, MTX3, KLHL33, TMEM131, CHIC2, CCDC196, IGHV4-59, KIDINS220, MTF1, NPBWR1, ZNF496, PRR36, SLC15A1,
CDK5RAP3, BIRC7, NR6A1, FAM227A, SHISA4, CLN8, TOB1, TMCO4, PMS2, UVSSA, ITGA2B, IVNS1ABP, LY75, SUCO, RFC5, SHE, POLH, LMBR1L, TTPA, GALP, FH, HSPBP1, STRA6, AHSA1, CSF2,
TIGD2, RMC1, TMEM260, EN1, NRF1, MAX, CKAP5, LINC03043, LZTR1, FAM117A, RC3H1, ZNF426, SCGB2B2, TSPAN14, KRABD2, CSF1R, LYST, MAL2, LYZ, GARNL3, PPP2R5E, SYPL1, TSC22D3, ATP6V1G2, CENPF,
DUSP5, ZNF608, ELP2, BAIAP3, TSKU, SEC16B, KNG1, MTURN, PCGF3, GCA, FAM174B, SLC2A14, DOK6, CDCA7, SNAI3, FARSB, RETREG1, INPP5B, EPN2, TCTN1, UXT, DLX3, SEM1, MRPS31, ADPGK,
OIP5, NKAPD1, MYBPC1, HOXA3, PRIM1, DHRS12, HOXA4, SHCBP1, ULK2, ATP6V1B1, ZNF341, GBP2, AVPR1B, LOC645967, BRD3OS, CD248, FOSL1, BTNL3, CSN2, RWDD1, SULF1, FSD1L, RPL24, SMOC2, SRSF9,
GCNT2, ATOH8, FEZ2, FASTKD3, BRD3, NDUFAF3, BLNK, AGA, SLC16A7, LMO4, ZNF529, ATL3, TMEM132A, SIL1, STX10, UPP1, TPI1, PTPRA, GALNT14, RASA3, KIAA2012, MAFG, INTS6, USF3, DYNLT3,
KCNJ5-AS1, FAM167A, MANSC1, GPR26, DUSP10, PTGIS, AKNA, GALR2, HYAL1, SEPSECS, CIRBP, COPRS, ANKDD1B, SYPL2, PNPLA7, APOOL, ISM1, KHDRBS1, PLD2, UBE2D3, CARTPT, TCP11L2, INTS2, ZNF621, SELENOF,
MTMR3, ADGRA1, BRME1, NEDD4, HTRA2, EEF1E1, AP3B1, ATG12, MOCS3, FADD, SLC38A10, NFATC2IP, PLEKHO2, KLHL17, DHX36, SNTG2, ZNF546, PIGR, PIP4P2, DHCR24, C16orf89, KCNC3, LRP10, SVOP, TMEM74B,
AMDHD1, NEK4, SLC35B4, ASGR2, TLNRD1, PPP4R1, ZNF852, ICAM2, PDPR, ASPHD1, SMAP1, ARPIN, BAG2, LUC7L3, JPH2, TNP1, IMP3, EML6, LBHD1, ZNF148, MRPL20, RDH13, CNGB1, GLTP, IL33,
DNPEP, PDE7B, KSR1, CAMP, ZNF839, FEM1B, NR1D1, DENND2A, CCDC38, YTHDF3, TRIM66, TULP3, BMI1, MMP28, B3GALT6, MORC3, QPCT, DELEC1, TRIM13, CADPS2, AMN, FEN1, LEAP2, TSSK6, QNG1,
CFAP161, ZBTB49, MINDY3, DNAH1, TRMU, MTM1, DOLK, CCDC71L, DNASE1L1, SCML2, GRIK3, DHRS7B, MAP4, ABCA7, NAPG, FOXD2, CXCR4, EXOC1, WDR25, MEF2A, DDC, MPC2, SUPT4H1, DHX9, SLC45A1,
CACNA1G, VWA1, DISP3, PALB2, DNAH8, STK31, RPL37A, LITAFD, C6orf62, LEPROTL1, GORASP1, EDN2, DDX21, HADHA, CHCHD1, CTSE, ZNF76, ZNF770, IFT22, EFCAB8, FSIP1, LIPC, MPLKIP, LDLRAD2, PSMB10,
TRIP11, PRPF4, CD151, RBMXL1, MXD3, FGD3, ARHGEF18, VPS18, CERS5, TSSK4, GPALPP1, CCDC33, ZNF461, SARDH, FOSL2, CD82, XRCC5, RNF149, EMD, UHRF2, NTSR1, LRRC10, SHPK, RPL10A, KIF25,
ZMYM6, GLRX5, OR5B12, SHBG, MPP7, EML2, NECAB2, METRN, GNAI3, PALLD, MIMS2, BNIP1, PROM1, SGK3, CA1, TNNT1, PLEKHH2, E2F2, HROB, BLCAP, PHF20L1, PDIK1L, ZNF501, KNOP1, ARHGAP1,
TMEM44, VNN3P, SLC25A25, RAB3GAP1, LMO7, RPL26L1, QTMAN, RAB22A, FRAS1, RGS9, INTS1, POP4, DPY30, FILIP1L, YAF2, TAF1C, GATA3, WNT5B, SLC30A5, BUB1B, GFOD2, AK4, FBXO11, FBXL5, DUSP11,
SLC13A2, WDR7, MALRD1, THAP5, EEF1G, TTC19, DHX38, MARVELD2, FPR1, TAL1, GABRA2, RBM24, AFF1, ERBB3, VPS41, SCAF4, SOD2, TMPRSS3, H1-5, SNX11, CHPF, DNAH5, GNB5, CFHR4, AVPI1,
RRP1B, NYAP2, ZBTB24, NECTIN1, ZNF616, PAPLN, CD34, TNFRSF12A, TRNT1, ANKRD13B, EIF2B4, ART3, SNX7, DUS3L, WDR37, MAF, PEX11A, RPL17-C18orf32, TTC28, KLHL31, KCTD17, VPS28, VEZT, ATP6V1D, CCDC3,
INCA1, HK3, IFT25, RSPH9, TFF2, UBR2, LYZL2, ADM2, MRPS27, MYO5A, XRCC6, CDC14A, GRHL2, PLCE1, SOSTDC1, CUX1, SYNGAP1, KCNG2, PAPSS1, TMPRSS6, UGT1A1, EEFSEC, ZRANB2, GCNT3, FADS1,
LAMP3, PFKFB4, C1RL, POLR1D, ATP6V1B2, CARS1, GAS2, NDUFA5, MT1H, NMT2, CRYBG1, CACNB3, HMGN4, ZNF775, KLHL23, SMIM29, SEC62, LGALS8, EXOSC6, GRIN2B, PATZ1, EIF4EBP2, THAP10, SLC28A1, ZBTB16,
C2orf69, RPRD2, EXD1, NMB, HOMEZ, SRMS, ADGRB2, DTNB, C19orf48P, HOXC4, DDX27, AAMDC, LACC1, UTP14C, TICRR, NINJ1, FN3K, RNF207, STAP2, SVIP, HEATR5B, BCOR, CSDE1, EHMT1, MPHOSPH6,
SEC61A1, TBC1D32, BRF2, RAB4A, MKX, MATCAP1, SPEM3, LAT2, ADAM32, CCSER2, VILL, GEMIN8, CHUK, ZNF227, R3HCC1L, FBXO36, CEP104, TSPYL5, TMEM106C, SCARA5, ST3GAL3, COL4A3, DKK4, KTI12, AP3M2,
ZNF18, SLC25A15, DNAH6, CREB3, DPH2, TAF5, RPP40, RFK, CIITA, ACTL6A, EMC3, LMAN1L, FREM1, RANBP6, CDC42SE1, LY6E, PODXL2, GPT, OPLAH, APOH, HSD17B8, PUM1, ZNF121, EARS2, CC2D1A,
ATP13A4, MESP2, RANBP3, PXYLP1, RNF41, KPNA7, FAM47E, SLC71A3P, MYORG, TEX14, UBE2I, HERPUD1, TRIM44, PPHLN1, PER2, SLC12A6, TOGARAM1, MYD88, ERO1B, MRPS18B, SOS1, PNMA8C, ZG16, RPA1, RPS25,
ZNF451, EXOSC4, ACOT12, EIF3G, METTL6, TSKS, PDK2, SLC2A1, SLC25A22, SDAD1, ARF5, F12, ERN1, MBNL3, SZRD1, TMEM129, BMP7, RANGRF, U2AF2, CSTF2, PRMT7, MRPL30, H2AC21, MFAP3, STEAP1,
SLITRK3, SELENOI, CEMIP, FAM169BP, UQCRB, ZCWPW2, PDK4, POLR1H, MT1F, SBF2, PKP1, CSNK1E, ELK3, FBXO17, CDH11, CIDEC, RHCG, ULK3, ACTRT3, HIVEP1, MORC4, USP54, SPON2, SNX21, ADAMTS1,
GSTM2, IGFBP3, ARHGDIB, MAN1A2, SYNE3, FZD1, ACAA2, ELL3, TMEM163, IFT122, ALAS2, KDM4A, NUB1, CYP2W1, TNFRSF1A, SLPI, FAM193A, CRYGS, CPT1A, ECHDC2, ACP4, APEX1, ERLIN2, TACC3, THOP1,
OXT, SACK1A, CELF5, GLRX, GSTCD, LCMT2, EPN3, KCNJ15, TIMM17B, TIMM22, ZNHIT2, RFTN2, PCCA, CCDC125, ZNF442, SFT2D3, OCEL1, ACOXL, ATP5MK, CELSR2, KCTD10, MEI4, DCAF17, TOR1AIP2, OTOL1,
RNF214, HADH, ARL6IP5, KCTD5, KANSL3, HVCN1, CAPN13, ERCC4, ZNF789, CEPT1, TMEM256-PLSCR3, RING1, USP19, SETDB2, MT1G, EFCAB6, LTF, VARS1, ACACA, DEPDC1B, IL11RA, XPNPEP1, GMPPB, ISLR2, RSL24D1,
PRKCSH, ADAM23, USP18, RILPL2, RRN3, DAG1, ARMH2, ZNF7, RGS17, NANS, NPFF, SDC4, KRTAP5-7, CACNA2D3, ZNF624, NCOA1, IL22RA1, FXR2, MON1A, ADCYAP1, PATL1, UROS, DMRTC2, MAG, CIC,
CCDC18, KRTAP3-1, RASEF, SKIC3, HDHD2, AKAP17A, STIMATE, CAAP1, AKTIP, SLC22A4, GRHL3, TTC9C, MX1, CRHR1, NIFK, AURKA

Transcription factor: HNF4A (hepatocyte nuclear factor 4 alpha)
